GO term: iron ion transmembrane transporter activity
Species: Escherichia coli K-12
Database: Gene Ontology annotations
Description: Enables the transfer of iron (Fe) ions from one side of a membrane to the other.
Identifier: GO:0005381
Synonyms: iron cation channel activity; iron channel activity; iron transporter activity; transmembrane iron ion permease activity; transmembrane iron permease activity
Parent terms: is a transition metal ion transmembrane transporter activity
Child terms with annotated genes: ferric iron transmembrane transporter activity (3); ferrous iron transmembrane transporter activity (3)
Aspect: molecular function
Evidence codes: IEA electronic annotation

Genes annotated directly (1):
- fieF (Zn(2(+))/Fe(2(+))/Cd(2(+)) exporter): enables, IEA

Further genes annotated to more specific terms (5):
afuC, feoB, fhuC, fhuE, zupT
